CD8-positive, alpha-beta T cell lineage commitment
Gallus gallus, Gene Ontology annotations

The process in which an immature T cell becomes committed to becoming a CD8-positive, alpha-beta T cell.

Identifier: GO:0043375
Synonyms: CD8-positive, alpha-beta T cell fate commitment; CD8-positive, alpha-beta T lymphocyte lineage commitment; CD8-positive, alpha-beta T-cell lineage commitment; CD8-positive, alpha-beta T-lymphocyte lineage commitment
Parent terms: is a alpha-beta T cell lineage commitment; is a CD4-positive or CD8-positive, alpha-beta T cell lineage commitment; part of CD8-positive, alpha-beta T cell differentiation
Aspect: biological process
Evidence codes: IEA electronic annotation

Genes annotated directly (1):
- TOX (thymocyte selection associated high mobility group box): involved in, IEA
